# GOBP_EMBRYONIC_FORELIMB_MORPHOGENESIS

Organism: Homo sapiens
Source: MSigDB 2026.2.Hs, GO biological process

embryonic forelimb morphogenesis

Members (10):
- IFT122 (intraflagellar transport 122)
- NIPBL (NIPBL cohesin loading factor)
- TBX5 (T-box transcription factor 5)
- TBX3 (T-box transcription factor 3)
- ZNF358 (zinc finger protein 358)
- TFAP2A (transcription factor AP-2 alpha)
- OSR2 (odd-skipped related transciption factor 2)
- OSR1 (odd-skipped related transcription factor 1)
- CACNA1C (calcium voltage-gated channel subunit alpha1 C)
- WNT7A (Wnt family member 7A)

Exact source: GO:0035115
